GO term: paracellular tight junction channel activity
Species: Gallus gallus
Database: Gene Ontology annotations
Description: Enables size- and charge-selective transport of solutes through a tight junction barrier paracellularly, across the epithelium.
Identifier: GO:0160187
Synonyms: claudin pore
Parent terms: is a transporter activity
Aspect: molecular function
Evidence codes: IBA biological aspect of ancestor; IEA electronic annotation

Genes annotated directly (5):
- LOC427973 (claudin-8): enables, IBA
- CLDN16 (claudin 16): enables, IBA; IEA
- CLDN19 (claudin 19): enables, IBA; IEA
- CLDN2 (claudin 2): enables, IBA; IEA
- CLDN10 (claudin 10): enables, IBA
